GO term: intracellular membrane-bounded organelle
Species: Bos taurus
Database: Gene Ontology annotations
Description: Organized structure of distinctive morphology and function, bounded by a single or double lipid bilayer membrane and occurring within the cell. Includes the nucleus, mitochondria, plastids, vacuoles, and vesicles. Excludes the plasma membrane.
Identifier: GO:0043231
Synonyms: intracellular membrane-enclosed organelle
Parent terms: is a membrane-bounded organelle; is a intracellular organelle
Child terms with annotated genes: nucleus (5926); mitochondrion (1411); vacuole (539); endoplasmic reticulum (1371); endoplasmic reticulum-Golgi intermediate compartment (73); Golgi apparatus (1033); cis-Golgi network (35); platelet dense tubular network (5); microbody (114); intracellular vesicle (1498); migrasome (4); TMEM240-body (1); omegasome (3)
Aspect: cellular component
Further genes annotated only to more specific terms: 9749
Evidence codes: IDA direct assay; ISA sequence alignment; ISS sequence or structural similarity; TAS traceable author statement

Genes annotated directly (4):
- CLIC5 (chloride intracellular channel 5): located in, TAS PMID:10793131
- RDH5 (retinol dehydrogenase 5): located in, IDA PMID:7836368
- FKBP1B (FKBP prolyl isomerase 1B): located in, ISA PMID:12508222
- ANXA2 (annexin A2): located in, IDA PMID:18597635

Genes annotated directly: located in, ISS (5):
PRKCSH CLU GLRA1 HSPA5 SPATA18
